Organism: Mus musculus (genes given as human orthologs)
Source: ChEA3, literature ChIP-seq library
Content: genes bound by the factor in one published ChIP-seq study

Putative targets (19):
CIAO3, CRLS1, CTNNBL1, DLD, EED, FYN, GABRA5, HAX1, MROH2A, NCOA5, NDUFS5, NEURL4, NSUN5, OTX2, PHKB, TMEM125, TSEN2, TUBE1, UGT1A1

Experiment (factor, PMID, method, cell type, species): E4F1 26484288 CHIPSEQ MOUSEEMBRYONICFIBROBLAST MOUSE
